Organism: Homo sapiens
Source: Harmonizome dataset COMPARTMENTS Curated Protein Localization Evidence Scores
Set type: cellular component
Association: protein-cellular component associations by integrating evidence from manual literature curation
Measurement: association by literature curation

Genes (51):
- SPPL3 (signal peptide peptidase like 3)
- MYOC (myocilin)
- FKRP (fukutin related protein)
- TMEM97 (transmembrane protein 97)
- RAB14 (RAB14, member RAS oncogene family)
- PTGDS (prostaglandin D2 synthase)
- PLOD2 (procollagen-lysine,2-oxoglutarate 5-dioxygenase 2)
- PLOD1 (procollagen-lysine,2-oxoglutarate 5-dioxygenase 1)
- PSEN1 (presenilin 1)
- HM13 (histocompatibility minor 13)
- SSR4 (signal sequence receptor subunit 4)
- SEC61A1 (SEC61 translocon subunit alpha 1)
- EPHA5 (EPH receptor A5)
- PI4KB (phosphatidylinositol 4-kinase beta)
- PLOD3 (procollagen-lysine,2-oxoglutarate 5-dioxygenase 3)
- CA4 (carbonic anhydrase 4)
- SEC61B (SEC61 translocon subunit beta)
- SEC62 (SEC62 preprotein translocation factor)
- STAU1 (staufen double-stranded RNA binding protein 1)
- RPN1 (ribophorin I)
- SRP9P1 (signal recognition particle 9 pseudogene 1)
- RANGRF (RAN guanine nucleotide release factor)
- SRP9 (signal recognition particle 9)
- SRPRA (SRP receptor subunit alpha)
- SUCO (SUN domain containing ossification factor)
- LRAT (lecithin retinol acyltransferase)
- CDKAL1 (CDKAL1 threonylcarbamoyladenosine tRNA methylthiotransferase)
- LRPAP1 (LDL receptor related protein associated protein 1)
- SNCA (synuclein alpha)
- RESP18 (regulated endocrine specific protein 18)
- AQP2 (aquaporin 2)
- SSR3 (signal sequence receptor subunit 3)
- RHO (rhodopsin)
- P2RX3 (purinergic receptor P2X 3)
- GLUL (glutamate-ammonia ligase)
- RPN2 (ribophorin II)
- PCSK9 (proprotein convertase subtilisin/kexin type 9)
- HGFAC (HGF activator)
- DNAJC3 (DnaJ heat shock protein family (Hsp40) member C3)
- RP9 (RP9 pre-mRNA splicing factor)
- ARSB (arylsulfatase B)
- ARL6IP1 (ARL6 interacting reticulophagy regulator 1)
- SCGB1A1 (secretoglobin family 1A member 1)
- BGLAP (bone gamma-carboxyglutamate protein)
- KCNJ2 (potassium inwardly rectifying channel subfamily J member 2)
- MTTP (microsomal triglyceride transfer protein)
- NCF1C (neutrophil cytosolic factor 1C (pseudogene))
- NCF1 (neutrophil cytosolic factor 1)
- CYBB (cytochrome b-245 beta chain)
- HTR5A (5-hydroxytryptamine receptor 5A)
- SLC7A11 (solute carrier family 7 member 11)

Gene set: rough endoplasmic reticulum
The rough (or granular) endoplasmic reticulum (ER) has ribosomes adhering to the outer surface; the ribosomes are the site of translation of the mRNA for those proteins which are either to be retained within the cisternae (ER-resident proteins), the proteins of the lysosomes, or the proteins destined for export from the cell. Glycoproteins undergo their initial glycosylation within the cisternae. (Gene Ontology, GO_0005791)
